Organism: Mus musculus
Source: Alliance of Genome Resources disease annotations
Evidence codes: IEA electronic annotation; TAS traceable author statement

Associated genes (2):
- Ptpn11 (protein tyrosine phosphatase, non-receptor type 11): implicated, TAS (Tg(Myh7-Ptpn11*Q79R)11Rbns) PMID:17641779; TAS (Ptpn11<tm6Bgn>) PMID:28346493; TAS (Ptpn11<tm1Bgn>) PMID:15273746 | implicated via orthology, IEA based on PTPN11 (Hsa), csw (Dme)
- Ptpn6 (protein tyrosine phosphatase, non-receptor type 6): implicated via orthology, IEA based on csw (Dme)

Shown not to apply (1):
- Ptpn11 : not implicated, TAS (Ptpn11<tm1Paw>) PMID:9171349; TAS (Ptpn11<tm1Rbn>) PMID:8702915

Disease: Noonan syndrome 1
A Noonan syndrome that has material basis in the PTPN11 gene on chromosome 12q24.
Identifier: DOID:0060578
Synonyms: Noonan syndrome type 1; NS1
Parent terms: is a autosomal dominant disease; is a Noonan syndrome
